Obstructive Sleep Apnea Hypopnea Syndrome
Homo sapiens, Harmonizome dataset DisGeNET Gene-Disease Associations

Link: https://www.disgenet.org/browser/0/1/0/C4285910
Set type: disease
Association: gene-disease associations curated from genetic association studies
Measurement: genetic association by data aggregation from genome-wide association and other genetic association studies

Genes (37):
MEOX2 PTGS2 F2R CAPN10 DUOX1 HIF1A MAP6 APOM GABPA BGLAP TNF HTR2A DUOX2 APOA5 HCRT LEP CPAP NT5E CHI3L1 IGF1 XPR1 FGF21 CXCL8 PPARG GABBR1
IRS1 ACE ADIPOQ SCN5A TNFRSF11B LEPR C3 TNFSF11 NFE2L2 IL6 SLC6A4 CYBA
